Organism: Mus musculus
Source: Alliance of Genome Resources disease annotations
Evidence codes: IEA electronic annotation

Associated genes (1):
- Cftr (CF transmembrane conductance regulator): marker via orthology, IEA based on CFTR (Hsa), Cftr (Rno)

Disease: salpingitis
A fallopian tube disease that is characterized by inflammation of the fallopian tube.
Identifier: DOID:5733
Synonyms: salpingitides
Parent terms: is a pelvic inflammatory disease; is a fallopian tube disease
